Organism: Drosophila melanogaster
Source: FlyEnrichr library GO Biological Process GeneRIF Predicted zscore
Set type: genes predicted for the term from their co-expression with genes already linked to it

Genes (63):
- Afti (Aftiphilin)
- AGO1 (Argonaute-1)
- AP-1gamma (Adaptor Protein complex 1, gamma subunit)
- AstC-R2 (Allatostatin C receptor 2)
- Atg1 (Autophagy-related 1)
- babo (baboon)
- beat-Ia (beaten path Ia)
- Bruce (BIR repeat containing ubiquitin-conjugating enzyme)
- bun (bunched)
- bves (bves)
- CenG1A (Centaurin gamma 1A)
- CHES-1-like (Checkpoint suppressor 1-like)
- chico (chico)
- chinmo (Chronologically inappropriate morphogenesis)
- Crtc (CREB-regulated transcription coactivator)
- Csk (C-terminal Src kinase)
- DCP2 (Decapping protein 2)
- dlg1 (discs large 1)
- ewg (erect wing)
- Fak (Focal adhesion kinase)
- fs(1)h (female sterile (1) homeotic)
- Gug (Grunge)
- Hcs (Holocarboxylase synthetase)
- HDAC4 (Histone deacetylase 4)
- Hs3st-B (Heparan sulfate 3-O sulfotransferase-B)
- inaE (inactivation no afterpotential E)
- InR (Insulin-like receptor)
- jvl (javelin-like)
- lilli (lilliputian)
- mahe (maheshvara)
- mask (multiple ankyrin repeats single KH domain)
- mbl (muscleblind)
- Mbs (Myosin binding subunit)
- Mef2 (Myocyte enhancer factor 2)
- mei-P26 (meiotic P26)
- Mrtf (Myocardin-related transcription factor)
- Nep3 (Neprilysin 3)
- Nf1 (Neurofibromin 1)
- Oamb (Octopamine receptor in mushroom bodies)
- par-1 (par-1)
- Pdf (Pigment-dispersing factor)
- PDZ-GEF (PDZ domain-containing guanine nucleotide exchange factor)
- pum (pumilio)
- Rab3 (Rab3)
- Rbfox1 (RNA-binding Fox protein 1)
- RhoGAPp190 (Rho GTPase activating protein p190)
- RhoGEF2 (Rho guanine nucleotide exchange factor 2)
- rno (rhinoceros)
- Sec16 (Secretory 16)
- Sema1a (Semaphorin 1a)
- shn (schnurri)
- Sik3 (Salt-inducible kinase 3)
- sima (similar)
- skd (skuld)
- spen (split ends)
- stx (stuxnet)
- Synj (Synaptojanin)
- Syt4 (Synaptotagmin 4)
- Ubr3 (Ubr3 ubiquitin ligase)
- Unr (Upstream of N-ras)
- wdb (widerborst)
- Wnk (Wnk kinase)
- wts (warts)

Gene list: regulation of cell death (GO:0010941)
